# oxygen response variant WBPhenotype:0000464

Organism: Caenorhabditis elegans
Source: WormEnrichr library RNAi Phenotypes WormBase 2018
Set type: genes associated with a phenotype

Genes (10):
sdha-1, daf-16, rars-1, nhr-57, san-1, ced-4, M05D6.5, sdha-2, cysl-2, F22B5.4
